GO term: specification of floral organ number
Species: Arabidopsis thaliana
Database: Gene Ontology annotations
Description: Any process that modulates the number of floral organs formed in a floral whorl.
Identifier: GO:0048833
Parent terms: is a developmental process involved in reproduction; is a specification of plant organ number; part of flower development
Child terms with annotated genes: specification of petal number (1)
Aspect: biological process
Evidence codes: IMP mutant phenotype

Genes annotated directly (3):
- AT2G22370 (mediator of RNA polymerase II transcription subunit): acts upstream of or within, IMP PMID:23326539
- BOB1 (HSP20-like chaperones superfamily protein): acts upstream of or within, IMP PMID:19571304
- SEP3 (K-box region and MADS-box transcription factor family protein): acts upstream of or within, IMP PMID:19385720

Further genes annotated to more specific terms (1):
LSH3
